Organism: Candida dubliniensis CD36
Source: Gene Ontology annotations
Aspect: biological process
Evidence codes: IEA electronic annotation

Genes annotated directly (1):
- PGA4 (1,3-beta-glucanosyltransferase): acts upstream of or within, IEA

GO term: ascospore wall beta-glucan biosynthetic process
The chemical reactions and pathways resulting in the formation of beta-glucans, compounds composed of glucose residues linked by beta-D-glucosidic bonds, found in the walls of ascospores.
Identifier: GO:0034412
Synonyms: ascospore wall beta-glucan anabolism; ascospore wall beta-glucan biosynthesis; ascospore wall beta-glucan formation; ascospore wall beta-glucan synthesis
Parent terms: is a ascospore wall beta-glucan metabolic process; is a fungal-type cell wall beta-glucan biosynthetic process
